microRNA set: Gm15963
Species: Mus musculus
Database: miEAA, NPInter mature

microRNAs (10):
mmu-miR-134-5p, mmu-miR-154-5p, mmu-miR-181b-5p, mmu-miR-181c-5p, mmu-miR-181d-5p, mmu-miR-1928, mmu-miR-296-5p, mmu-miR-346-5p, mmu-miR-376b-3p, mmu-miR-409-3p
